Disease: retinitis pigmentosa 54
Species: Homo sapiens
Database: Alliance of Genome Resources disease annotations
Description: A retinitis pigmentosa that has material basis in mutation in the C2ORF71 gene on chromosome 2p23.
Identifier: DOID:0110364
Synonyms: C2ORF71 & PCARE-RELATED DISORDERS; PCARE-RELATED DISORDERS; Rod-cone dysplasia 4; RP54
Parent terms: is a retinitis pigmentosa
Evidence codes: IAGP association of genotype and phenotype; IEA electronic annotation

Associated genes (1):
- PCARE (photoreceptor cilium actin regulator): implicated, IAGP | implicated via orthology, IEA based on Pcare (Mmu)
